Organism: Homo sapiens
Source: Harmonizome dataset CCLE Cell Line Gene Expression Profiles
Set type: cell line
Association: gene-cell line associations by differential expression of gene across cell lines
Measurement: gene expression by microarray

High expression (231):
LIX1 TNNC1 TENT4B TGM7 RDH13 FLJ23867 LOC100506882 EDN2 WNT7A CSRP1 KCNK15 ISOC2 UBE2D2 NDUFA3 SEPTIN8 DRC12 TFPT CRB3 WWC2 PLEKHA8P1 RFXANK VAMP7 NUP210L EDN1 LHPP
GFOD1 PHACTR4 VPS35 SLC25A13 MYL7 CAPN13 CILP EMX2OS NPTX2 SCN1B KCNIP1 CCNJL ACTN4 IMMP2L CNGB1 NR2F6 NDST1 TSEN34 LNPEP AP1M2 LRCH2 SHCBP1 C19orf81 CBLL1 SPACA6
IGFL1 CRYAB CBLC SLC26A2 RAI2 RNF7 MYL6 ALKBH7 PRICKLE1 SLC38A1 NPPB SSC4D RNF144B NR1H2 SFT2D2 CBR3-AS1 ARK2N NDUFV3 ZNF787 PNKP ARHGEF5 GARIN5A CCL11 C8orf34 ADAMTS15
CCDC8 WLS LOC643733 RTKN2 FBLIM1 MEOX1 LOC100505555 TPMT NSDHL PPA1 ITGB8 MPV17L2 SOX17 RHPN2 TAGLN SLC25A16 AJAP1 LMOD1 CYGB NRCAM EPS8L1 ZNF768 RPPH1 IL1R2 PANK3
PPP1R12B HMX1 LOC100506476 PPP1R14A SMPDL3B BCAM COPB2 EGFL6 FILIP1 SNX2 UQCRQ LOC100129098 BET1 PTTG3P ZNHIT1 CYFIP1 PXDC1 PNCK FDX2 ZFPL1 SGIP1 PPP1R12C REXO2 PDGFB INSL3
RAB2A EBP HEXIM1 NOL7 RARS1 STMP1 DEGS1 ZNF425 IL36R CCNE1 SCAF11 CHORDC1 GJB2 ICAM5 KLC3 ZCRB1 HM13 SHROOM3 ACADL MAGIX THRB TMCC1 RGL3 GK5 SLC66A1LP
TENT5B FAT3 NEDD9 DNAJB2 RHEX ZKSCAN3 VTCN1 PITPNM1 SLC34A2 NYAP2 ATP5PF NOSIP CDK16 MYADM OSBPL11 ZNF579 TRHDE AMOTL2 PRPF31 PPP1R35 ZNF444 EMX2 IL1R1 FAM107A PPFIBP1
FGF18 PDLIM7 RAB11FIP2 TUFT1 NIPA2 TIMM23 EYA2 SLC12A9 SPRTN GCNT2 CTF1 EGLN3 CDK2AP2 LOC100507316 MYH14 PPP2R3A GPT2 PHLDB2 HDAC7 MACROD2 FAT2 COL26A1 TCF15 WDR91 ATP5MG
NKAIN4 MAML2 FABP6 TRIP10 SLC39A4 ACTN1 CDH6 PIAS3 STX19 MBOAT7 EGOT ZDHHC19 MYL2 THOC7 CEP295 MUC16 POLD1 CLTB GPAA1 FBXW11 NF2 KCNE1 PCAT6 RNF145 GREP1
GFUS DMRT3 LOC401317 LOC100652768 ZNF628 DACT2

Low expression (238):
BRD9, UBE2U, TSC1, IQCH, P2RY10, CIRBP, ZNF407, AP5Z1, SLC25A53, ADAMTS20, PDCD6, CNNM2, EXOC3, CCDC127, BORCS7, TGM1, EXOC3-AS1, LYPLAL1, COPS7B, MUM1, LMOD3, ANGPTL3, KCTD2, DIS3L2, SCN11A,
CRY2, CDNF, TRAF3IP3, MRPS27, RPGR, TDRD3, OR8B2, MRPL27, LUC7L, C9orf57, FHL5, CLPTM1L, LOC145845, GLOD4, ATP2A1, FAM91A1, NDUFS6, ANGEL2, LILRP2, LOC340017, CADM2, C12orf43, RALGAPA1, MCF2, C8orf76,
ZDHHC17, RAB2B, TSPYL4, INTS2, MRPL44, BHLHE22, MIR646HG, DENND4A, TMCO2, KRTAP4-3, CCND2, OR2H2, CPNE1, MADD, SLC9A3-OT1, LOC729296, RNF139, GNA13, TEX35, IL22RA2, POU4F2, KIAA0825, MTBP, IGF2BP2-AS1, C12orf76,
PSMA1, EEIG2, AGBL3, SNORA74A, MRPL10, PHF12, SNX13, GMPR2, TATDN3, TAF5, TBR1, OR10A4, RP1, FGF16, UNC45B, IGHV3-72, TMEM132B, ZNF510, ADNP2, RBM19, AADACL2, PRAC1, LYVE1, CDK9, DDX5,
CCDC28A, MUC7, RTTN, G3BP2, GLP2R, MTERF4, PCDHGB7, UBXN7, CARTPT, ZNF536, SDE2, TM9SF1, MROH8, EIF3H, CROCCP2, LRP1B, AFG3L1P, ZNF236, SERPINI2, MAPRE2, AHRR, STXBP4, SPATA17, LOC100287015, PHLPP1,
RAB14, MAP10, ZBTB18, SLC9C2, ZNF597, LOC100286922, PCNP, DEFB1, SUFU, TMEM248, SPATA7, SH2D1B, FBXL19-AS1, SART3, RELCH, LOC100507642, SUMO4, SPMIP2, BTBD16, ANKRD40, KDR, HNRNPA3, IL23R, CD36, CFAP70,
ADPGK, LOC100272217, CCDC191, ZCCHC4, IKBKB, DPP10, TRIM66, SMG8, SLC7A13, SLC5A12, SAFB, CST8, HTR2C, WIPI2, LPGAT1, CST1, OVOL3, CYP27B1, MGC16275, FOXP2, SEC31B, RNF20, CAMK1G, RHBDL3, OR8G1,
ATP2A2, SALL3, BTG1, SLC24A4, LRRC41, TTLL13, PRKAR1A, TRMT13, HRH4, SEPHS1, FNBP4, BTBD8, TRIM65, WBP1L, CYP2B6, CDK5RAP3, LRGUK, GOLGA1, FES, NAP1L3, KANSL1, GCG, ELAPOR1, SLC34A1, IST1,
BTF3, ALG1, LSAMP-AS1, EFL1, CTNNA2, CXCL11, ERMN, H19, ERLEC1, ARF6, SLX4, ZNF586, RNF34, ALB, ZFP14, BCAS1, MEIS2, CRISP3, STX2, MPP4, METTL17, MAGEA8, KHNYN, ZSCAN1, KLRC3,
KIF6, COASY, C1GALT1, NEDD8, SPATA22, SSX1, SOX7, GTF3C5, QRICH1, CDK10, GLCCI1, FIMP1, IFT70A

Gene set: OVCAR4
